tRNA uridine(34) acetyltransferase activity
Canis lupus familiaris, Gene Ontology annotations

Catalysis of the reaction: acetyl-CoA + H2O + S-adenosyl-L-methionine + uridine(34) in tRNA = 5'-deoxyadenosine + carboxymethyluridine(34) in tRNA + CoA + 2 H+ + L-methionine.

Identifier: GO:0106261
Parent terms: is a acetyltransferase activity; is a catalytic activity, acting on a tRNA
Aspect: molecular function
Evidence codes: IEA electronic annotation

Genes annotated directly (1):
- ELP3 (elongator acetyltransferase complex subunit 3): enables, IEA
